Organism: Canis lupus familiaris
Source: Gene Ontology annotations
Aspect: biological process
Evidence codes: IEA electronic annotation

Genes annotated directly (1):
- LIPG (lipase G, endothelial type): involved in, IEA

GO term: positive regulation of high-density lipoprotein particle clearance
Any process that increases the rate, frequency or extent of high-density lipoprotein particle clearance. High-density lipoprotein particle clearance is the process in which a high-density lipoprotein particle is removed from the blood via receptor-mediated endocytosis and its constituent parts degraded.
Identifier: GO:0010983
Parent terms: is a regulation of high-density lipoprotein particle clearance; is a positive regulation of lipoprotein particle clearance
Regulates: positively regulates high-density lipoprotein particle clearance
